# GO0006919 activation of cysteine type endopeptidase activity involved in apoptotic process

Organism: Mus musculus
Source: miEAA, miRWalk GO mature

microRNAs (42):
mmu-miR-27a-3p, mmu-miR-26a-5p, mmu-miR-375-3p, mmu-miR-136-5p, mmu-miR-31-5p, mmu-miR-425-5p, mmu-miR-125b-5p, mmu-let-7b-5p, mmu-miR-23b-3p, mmu-miR-1a-3p, mmu-miR-133a-3p, mmu-miR-155-5p, mmu-miR-140-5p, mmu-miR-351-5p, mmu-miR-223-3p, mmu-mir-483, mmu-miR-17-5p, mmu-miR-221-3p, mmu-miR-301b-3p, mmu-miR-449a-5p, mmu-miR-106b-5p, mmu-let-7c-5p, mmu-miR-27b-3p, mmu-miR-24-3p, mmu-miR-451a,
mmu-miR-21a-5p, mmu-miR-324-3p, mmu-miR-29b-3p, mmu-miR-30e-5p, mmu-miR-541-5p, mmu-miR-709, mmu-miR-149-5p, mmu-miR-503-5p, mmu-miR-15a-5p, mmu-miR-124-3p, mmu-miR-362-5p, mmu-miR-298-5p, mmu-miR-340-5p, mmu-miR-19b-3p, mmu-miR-7b-5p, mmu-miR-10a-5p, mmu-miR-297a-5p
